Organism: Homo sapiens
Source: Enrichr library Orphanet Augmented 2021
Set type: genes associated with a disease
Resource: http://www.orphadata.org/

Genes (101):
- TBCCD1 (TBCC domain containing 1)
- TFB1M (transcription factor B1, mitochondrial)
- KICS2 (KICSTOR subunit 2)
- PRXL2C (peroxiredoxin like 2C)
- RFT1 (RFT1 glycolipid translocator homolog)
- METTL2A (methyltransferase 2A, tRNA N3-cytidine)
- NME6 (NME/NM23 nucleoside diphosphate kinase 6)
- ATG10 (autophagy related 10)
- CEP76 (centrosomal protein 76)
- CENPL (centromere protein L)
- TEFM (transcription elongation factor, mitochondrial)
- LLPH (LLP homolog, long-term synaptic facilitation factor)
- COX18 (cytochrome c oxidase assembly factor COX18)
- CINP (cyclin dependent kinase 2 interacting protein)
- POP4 (POP4 ribonuclease P/MRP subunit)
- TTI2 (TELO2 interacting protein 2)
- FSAF1 (40S small subunit processome assembly factor 1)
- UTP6 (UTP6 small subunit processome component)
- C9orf85 (chromosome 9 open reading frame 85)
- CSTF1 (cleavage stimulation factor subunit 1)
- GTPBP8 (GTP binding protein 8)
- C12orf43 (chromosome 12 open reading frame 43)
- NMNAT1 (nicotinamide nucleotide adenylyltransferase 1)
- RNASEH1 (ribonuclease H1)
- TIPIN (TIMELESS interacting protein)
- SUPV3L1 (Suv3 like RNA helicase)
- DFFB (DNA fragmentation factor subunit beta)
- FXN (frataxin)
- DHODH (dihydroorotate dehydrogenase (quinone))
- CMC1 (C-X9-C motif containing 1)
- CYP20A1 (cytochrome P450 family 20 subfamily A member 1)
- MRPS17 (mitochondrial ribosomal protein S17)
- POP5 (POP5 ribonuclease P/MRP subunit)
- MTRF1 (mitochondrial translation release factor 1)
- ZNF2 (zinc finger protein 2)
- LIAS (lipoic acid synthetase)
- PIGBOS1 (PIGB opposite strand 1)
- AP1S3 (adaptor related protein complex 1 subunit sigma 3)
- NUP37 (nucleoporin 37)
- HAUS8 (HAUS augmin like complex subunit 8)
- LSM8 (LSM8 homolog, U6 small nuclear RNA associated)
- MRPS11 (mitochondrial ribosomal protein S11)
- ZNF684 (zinc finger protein 684)
- QTRT2 (queuine tRNA-ribosyltransferase accessory subunit 2)
- SWSAP1 (SWIM-type zinc finger 7 associated protein 1)
- SNUPN (snurportin 1)
- EXOSC3 (exosome component 3)
- NKAP (NFKB activating protein)
- LIPT1 (lipoyltransferase 1)
- PSMD9 (proteasome 26S subunit, non-ATPase 9)
- SSBP1 (single stranded DNA binding protein 1)
- BOLA3 (bolA family member 3)
- MIMS1 (mitochondrial inner membrane structural 1)
- TSLIG1 (tRNA splicing ligase complex subunit 1)
- ZCCHC9 (zinc finger CCHC-type containing 9)
- MRPL48 (mitochondrial ribosomal protein L48)
- MTFMT (mitochondrial methionyl-tRNA formyltransferase)
- POLR3K (RNA polymerase III subunit K)
- HARBI1 (harbinger transposase derived 1)
- MOCS3 (molybdenum cofactor synthesis 3)
- HSCB (HscB mitochondrial iron-sulfur cluster cochaperone)
- MED6 (mediator complex subunit 6)
- CFAP68 (cilia and flagella associated protein 68)
- PNO1 (partner of NOB1 homolog)
- PIGB (phosphatidylinositol glycan anchor biosynthesis class B)
- MISO1 (mitochondrial inner membrane subdomain organizer 1)
- TMEM223 (transmembrane protein 223)
- FDXACB1 (ferredoxin-fold anticodon binding domain containing 1)
- THG1L (tRNA-histidine guanylyltransferase 1 like)
- RABEPK (Rab9 effector protein with kelch motifs)
- IMMP1L (inner mitochondrial membrane peptidase subunit 1)
- MPLKIP (M-phase specific PLK1 interacting protein)
- THOC5 (THO complex subunit 5)
- PCBD2 (pterin-4 alpha-carbinolamine dehydratase 2)
- YARS2 (tyrosyl-tRNA synthetase 2)
- SHQ1 (SHQ1, H/ACA ribonucleoprotein assembly factor)
- DLEU1 (deleted in lymphocytic leukemia 1)
- COA8 (cytochrome c oxidase assembly factor 8)
- RPP38 (ribonuclease P/MRP subunit p38)
- FAAP24 (FA core complex associated protein 24)
- ZNF200 (zinc finger protein 200)
- TUBD1 (tubulin delta 1)
- RBBP5 (RB binding protein 5, histone lysine methyltransferase complex subunit)
- RPP30 (ribonuclease P/MRP subunit p30)
- ISY1 (ISY1 spliceosome associated protein)
- GTF2A2 (general transcription factor IIA subunit 2)
- NIP7 (nucleolar pre-rRNA processing protein NIP7)
- ADSL (adenylosuccinate lyase)
- UTP11 (UTP11 small subunit processome component)
- CWF19L1 (CWF19 like cell cycle control factor 1)
- METTL2B (methyltransferase 2B, tRNA N3-cytidine)
- GEMIN6 (gem nuclear organelle associated protein 6)
- TAMM41 (TAM41 mitochondrial translocator assembly and maintenance homolog)
- DBR1 (debranching RNA lariats 1)
- SCO1 (synthesis of cytochrome C oxidase 1)
- MRPS18C (mitochondrial ribosomal protein S18C)
- EXOSC1 (exosome component 1)
- ZCCHC4 (zinc finger CCHC-type containing 4)
- NUDT19 (nudix hydrolase 19)
- MEMO1 (mediator of cell motility 1)
- MMACHC (metabolism of cobalamin associated C)

Set: Combined oxidative phosphorylation defect type 15 ORPHA:319524
